Organism: Homo sapiens
Source: miEAA, GO Annotations indirect mature

microRNAs (991):
hsa-let-7a-5p, hsa-let-7b-5p, hsa-let-7c-5p, hsa-let-7d-5p, hsa-let-7e-5p, hsa-let-7f-5p, hsa-let-7g-5p, hsa-let-7i-5p, hsa-miR-1-3p, hsa-miR-101-3p, hsa-miR-101-5p, hsa-miR-103a-3p, hsa-miR-103b, hsa-miR-106a-5p, hsa-miR-106b-5p, hsa-miR-10a-5p, hsa-miR-10b-5p, hsa-miR-1178-3p, hsa-miR-1183, hsa-miR-1184, hsa-miR-1193, hsa-miR-1200, hsa-miR-1205, hsa-miR-122-5p, hsa-miR-1224-3p,
hsa-miR-1226-3p, hsa-miR-1228-3p, hsa-miR-1229-3p, hsa-miR-1233-5p, hsa-miR-1234-3p, hsa-miR-1236-3p, hsa-miR-1237-3p, hsa-miR-1238-3p, hsa-miR-124-3p, hsa-miR-1244, hsa-miR-1245a, hsa-miR-1245b-3p, hsa-miR-1246, hsa-miR-1247-3p, hsa-miR-1250-3p, hsa-miR-1250-5p, hsa-miR-1251-3p, hsa-miR-125a-5p, hsa-miR-125b-5p, hsa-miR-126-3p, hsa-miR-1260a, hsa-miR-1260b, hsa-miR-1267, hsa-miR-127-5p, hsa-miR-1273h-3p,
hsa-miR-1273h-5p, hsa-miR-1275, hsa-miR-1276, hsa-miR-1277-5p, hsa-miR-1278, hsa-miR-128-3p, hsa-miR-1281, hsa-miR-1283, hsa-miR-1286, hsa-miR-1288-3p, hsa-miR-129-2-3p, hsa-miR-129-5p, hsa-miR-1292-3p, hsa-miR-1292-5p, hsa-miR-1293, hsa-miR-1294, hsa-miR-1296-5p, hsa-miR-1297, hsa-miR-1298-3p, hsa-miR-1301-3p, hsa-miR-1303, hsa-miR-1304-3p, hsa-miR-1304-5p, hsa-miR-1306-3p, hsa-miR-1306-5p,
hsa-miR-1307-3p, hsa-miR-130a-3p, hsa-miR-130b-3p, hsa-miR-130b-5p, hsa-miR-132-3p, hsa-miR-134-5p, hsa-miR-1343-3p, hsa-miR-135a-5p, hsa-miR-135b-5p, hsa-miR-136-5p, hsa-miR-138-2-3p, hsa-miR-138-5p, hsa-miR-142-3p, hsa-miR-142-5p, hsa-miR-143-5p, hsa-miR-145-5p, hsa-miR-1468-3p, hsa-miR-146a-5p, hsa-miR-146b-5p, hsa-miR-148a-3p, hsa-miR-148b-3p, hsa-miR-149-3p, hsa-miR-149-5p, hsa-miR-150-5p, hsa-miR-152-3p,
hsa-miR-153-3p, hsa-miR-153-5p, hsa-miR-155-5p, hsa-miR-1587, hsa-miR-15a-3p, hsa-miR-15a-5p, hsa-miR-15b-3p, hsa-miR-15b-5p, hsa-miR-16-5p, hsa-miR-17-5p, hsa-miR-181a-5p, hsa-miR-181b-5p, hsa-miR-181c-5p, hsa-miR-181d-5p, hsa-miR-1827, hsa-miR-183-5p, hsa-miR-185-5p, hsa-miR-186-3p, hsa-miR-186-5p, hsa-miR-188-3p, hsa-miR-188-5p, hsa-miR-18a-3p, hsa-miR-18a-5p, hsa-miR-18b-5p, hsa-miR-1909-3p,
hsa-miR-190a-3p, hsa-miR-1910-3p, hsa-miR-1911-3p, hsa-miR-1915-3p, hsa-miR-192-5p, hsa-miR-193a-3p, hsa-miR-193b-3p, hsa-miR-193b-5p, hsa-miR-195-5p, hsa-miR-196a-3p, hsa-miR-196a-5p, hsa-miR-196b-3p, hsa-miR-197-3p, hsa-miR-1972, hsa-miR-1976, hsa-miR-199a-5p, hsa-miR-199b-5p, hsa-miR-19a-3p, hsa-miR-19b-3p, hsa-miR-203a-3p, hsa-miR-204-5p, hsa-miR-205-3p, hsa-miR-205-5p, hsa-miR-2053, hsa-miR-2054,
hsa-miR-208a-5p, hsa-miR-208b-5p, hsa-miR-20a-3p, hsa-miR-20a-5p, hsa-miR-20b-5p, hsa-miR-21-5p, hsa-miR-211-5p, hsa-miR-212-3p, hsa-miR-212-5p, hsa-miR-215-5p, hsa-miR-216b-3p, hsa-miR-218-5p, hsa-miR-219a-1-3p, hsa-miR-219a-5p, hsa-miR-219b-3p, hsa-miR-22-3p, hsa-miR-22-5p, hsa-miR-221-3p, hsa-miR-222-3p, hsa-miR-222-5p, hsa-miR-223-5p, hsa-miR-2278, hsa-miR-2355-5p, hsa-miR-2392, hsa-miR-23a-5p,
hsa-miR-23b-3p, hsa-miR-23b-5p, hsa-miR-24-3p, hsa-miR-2467-3p, hsa-miR-25-3p, hsa-miR-25-5p, hsa-miR-2681-3p, hsa-miR-2682-3p, hsa-miR-26a-5p, hsa-miR-26b-5p, hsa-miR-27a-3p, hsa-miR-27b-3p, hsa-miR-296-3p, hsa-miR-29a-3p, hsa-miR-29b-3p, hsa-miR-301a-3p, hsa-miR-301b-3p, hsa-miR-302a-3p, hsa-miR-302a-5p, hsa-miR-302b-3p, hsa-miR-302c-3p, hsa-miR-302c-5p, hsa-miR-302d-3p, hsa-miR-302e, hsa-miR-302f,
hsa-miR-3065-3p, hsa-miR-30a-3p, hsa-miR-30a-5p, hsa-miR-30b-3p, hsa-miR-30b-5p, hsa-miR-30c-1-3p, hsa-miR-30c-2-3p, hsa-miR-30c-5p, hsa-miR-30d-3p, hsa-miR-30d-5p, hsa-miR-30e-3p, hsa-miR-30e-5p, hsa-miR-31-3p, hsa-miR-31-5p, hsa-miR-3120-3p, hsa-miR-3122, hsa-miR-3123, hsa-miR-3124-3p, hsa-miR-3126-3p, hsa-miR-3128, hsa-miR-3133, hsa-miR-3134, hsa-miR-3135a, hsa-miR-3135b, hsa-miR-3143,
hsa-miR-3145-5p, hsa-miR-3148, hsa-miR-3153, hsa-miR-3155a, hsa-miR-3155b, hsa-miR-3156-3p, hsa-miR-3156-5p, hsa-miR-3159, hsa-miR-3160-3p, hsa-miR-3160-5p, hsa-miR-3163, hsa-miR-3164, hsa-miR-3165, hsa-miR-3166, hsa-miR-3170, hsa-miR-3174, hsa-miR-3176, hsa-miR-3178, hsa-miR-3180-5p, hsa-miR-3182, hsa-miR-3183, hsa-miR-3187-3p, hsa-miR-3190-3p, hsa-miR-3194-3p, hsa-miR-3198,
hsa-miR-3199, hsa-miR-32-3p, hsa-miR-3201, hsa-miR-3202, hsa-miR-320a-3p, hsa-miR-324-3p, hsa-miR-324-5p, hsa-miR-326, hsa-miR-328-3p, hsa-miR-329-3p, hsa-miR-329-5p, hsa-miR-330-5p, hsa-miR-331-3p, hsa-miR-331-5p, hsa-miR-335-3p, hsa-miR-335-5p, hsa-miR-339-5p, hsa-miR-33a-3p, hsa-miR-33a-5p, hsa-miR-340-3p, hsa-miR-340-5p, hsa-miR-342-3p, hsa-miR-346, hsa-miR-34a-5p, hsa-miR-34b-3p,
hsa-miR-34c-5p, hsa-miR-3605-5p, hsa-miR-3606-3p, hsa-miR-3606-5p, hsa-miR-3609, hsa-miR-361-3p, hsa-miR-361-5p, hsa-miR-3612, hsa-miR-3613-3p, hsa-miR-3614-3p, hsa-miR-3614-5p, hsa-miR-3618, hsa-miR-362-3p, hsa-miR-3620-5p, hsa-miR-3621, hsa-miR-3622a-3p, hsa-miR-3622b-3p, hsa-miR-3622b-5p, hsa-miR-363-5p, hsa-miR-3646, hsa-miR-3652, hsa-miR-3655, hsa-miR-3657, hsa-miR-3658, hsa-miR-3659,
hsa-miR-365a-5p, hsa-miR-365b-5p, hsa-miR-3662, hsa-miR-3663-5p, hsa-miR-3666, hsa-miR-3667-3p, hsa-miR-3668, hsa-miR-367-5p, hsa-miR-3670, hsa-miR-3671, hsa-miR-3672, hsa-miR-3674, hsa-miR-3675-3p, hsa-miR-3678-3p, hsa-miR-3679-3p, hsa-miR-3680-3p, hsa-miR-3681-5p, hsa-miR-3689a-3p, hsa-miR-3689b-3p, hsa-miR-3689c, hsa-miR-3689d, hsa-miR-3690, hsa-miR-3691-5p, hsa-miR-370-5p, hsa-miR-3713,
hsa-miR-3714, hsa-miR-372-3p, hsa-miR-373-3p, hsa-miR-374b-3p, hsa-miR-375-3p, hsa-miR-376a-3p, hsa-miR-376b-3p, hsa-miR-376b-5p, hsa-miR-376c-3p, hsa-miR-376c-5p, hsa-miR-377-3p, hsa-miR-377-5p, hsa-miR-378a-3p, hsa-miR-378a-5p, hsa-miR-378g, hsa-miR-381-5p, hsa-miR-382-5p, hsa-miR-383-3p, hsa-miR-383-5p, hsa-miR-3907, hsa-miR-3910, hsa-miR-3912-5p, hsa-miR-3913-5p, hsa-miR-3915, hsa-miR-3922-3p,
hsa-miR-3926, hsa-miR-3927-3p, hsa-miR-3928-3p, hsa-miR-3929, hsa-miR-3934-5p, hsa-miR-3941, hsa-miR-3942-3p, hsa-miR-3944-5p, hsa-miR-411-5p, hsa-miR-412-3p, hsa-miR-421, hsa-miR-423-3p, hsa-miR-423-5p, hsa-miR-424-5p, hsa-miR-425-3p, hsa-miR-4252, hsa-miR-4254, hsa-miR-4255, hsa-miR-4257, hsa-miR-4262, hsa-miR-4264, hsa-miR-4266, hsa-miR-4269, hsa-miR-4279, hsa-miR-4282,
hsa-miR-4284, hsa-miR-4289, hsa-miR-4293, hsa-miR-4295, hsa-miR-4302, hsa-miR-4303, hsa-miR-4304, hsa-miR-4306, hsa-miR-4307, hsa-miR-4309, hsa-miR-431-5p, hsa-miR-4311, hsa-miR-4316, hsa-miR-4317, hsa-miR-432-3p, hsa-miR-432-5p, hsa-miR-4320, hsa-miR-4324, hsa-miR-4326, hsa-miR-4327, hsa-miR-4329, hsa-miR-4418, hsa-miR-4422, hsa-miR-4424, hsa-miR-4426,
hsa-miR-4430, hsa-miR-4432, hsa-miR-4433a-3p, hsa-miR-4433b-3p, hsa-miR-4435, hsa-miR-4438, hsa-miR-4445-5p, hsa-miR-4448, hsa-miR-4458, hsa-miR-4463, hsa-miR-4465, hsa-miR-4468, hsa-miR-4473, hsa-miR-4477a, hsa-miR-4478, hsa-miR-448, hsa-miR-4483, hsa-miR-4484, hsa-miR-4485-5p, hsa-miR-4486, hsa-miR-4491, hsa-miR-4492, hsa-miR-4494, hsa-miR-4496, hsa-miR-4497,
hsa-miR-4498, hsa-miR-449a, hsa-miR-449b-5p, hsa-miR-4500, hsa-miR-4505, hsa-miR-450a-1-3p, hsa-miR-450a-5p, hsa-miR-450b-5p, hsa-miR-4510, hsa-miR-4514, hsa-miR-4517, hsa-miR-451b, hsa-miR-4524a-3p, hsa-miR-4524b-3p, hsa-miR-4525, hsa-miR-4529-5p, hsa-miR-4530, hsa-miR-4533, hsa-miR-4534, hsa-miR-4537, hsa-miR-454-3p, hsa-miR-454-5p, hsa-miR-455-3p, hsa-miR-455-5p, hsa-miR-4632-3p,
hsa-miR-4638-5p, hsa-miR-4643, hsa-miR-4644, hsa-miR-4645-5p, hsa-miR-4647, hsa-miR-4648, hsa-miR-4649-3p, hsa-miR-4650-3p, hsa-miR-4650-5p, hsa-miR-4651, hsa-miR-4654, hsa-miR-4656, hsa-miR-4657, hsa-miR-4658, hsa-miR-466, hsa-miR-4660, hsa-miR-4662a-5p, hsa-miR-4662b, hsa-miR-4665-5p, hsa-miR-4667-5p, hsa-miR-4668-5p, hsa-miR-4669, hsa-miR-4671-3p, hsa-miR-4671-5p, hsa-miR-4673,
hsa-miR-4675, hsa-miR-4676-5p, hsa-miR-4678, hsa-miR-4682, hsa-miR-4684-5p, hsa-miR-4686, hsa-miR-4691-5p, hsa-miR-4692, hsa-miR-4693-3p, hsa-miR-4694-5p, hsa-miR-4695-3p, hsa-miR-4695-5p, hsa-miR-4696, hsa-miR-4698, hsa-miR-4699-3p, hsa-miR-4700-3p, hsa-miR-4700-5p, hsa-miR-4701-5p, hsa-miR-4704-5p, hsa-miR-4707-3p, hsa-miR-4709-5p, hsa-miR-4710, hsa-miR-4711-3p, hsa-miR-4714-3p, hsa-miR-4716-3p,
hsa-miR-4716-5p, hsa-miR-4719, hsa-miR-4720-3p, hsa-miR-4720-5p, hsa-miR-4722-3p, hsa-miR-4722-5p, hsa-miR-4723-3p, hsa-miR-4723-5p, hsa-miR-4725-5p, hsa-miR-4726-3p, hsa-miR-4728-5p, hsa-miR-4729, hsa-miR-4731-5p, hsa-miR-4733-3p, hsa-miR-4735-3p, hsa-miR-4737, hsa-miR-4740-3p, hsa-miR-4741, hsa-miR-4742-5p, hsa-miR-4743-5p, hsa-miR-4752, hsa-miR-4753-3p, hsa-miR-4753-5p, hsa-miR-4755-3p, hsa-miR-4757-5p,
hsa-miR-4760-3p, hsa-miR-4761-5p, hsa-miR-4762-5p, hsa-miR-4766-5p, hsa-miR-4768-3p, hsa-miR-4768-5p, hsa-miR-4769-5p, hsa-miR-4772-3p, hsa-miR-4772-5p, hsa-miR-4775, hsa-miR-4779, hsa-miR-4780, hsa-miR-4781-3p, hsa-miR-4782-3p, hsa-miR-4786-5p, hsa-miR-4789-3p, hsa-miR-4789-5p, hsa-miR-4791, hsa-miR-4793-3p, hsa-miR-4795-5p, hsa-miR-4796-3p, hsa-miR-4797-5p, hsa-miR-4799-3p, hsa-miR-4802-5p, hsa-miR-4803,
hsa-miR-4804-3p, hsa-miR-483-3p, hsa-miR-484, hsa-miR-485-5p, hsa-miR-487a-3p, hsa-miR-487b-3p, hsa-miR-494-3p, hsa-miR-495-3p, hsa-miR-495-5p, hsa-miR-496, hsa-miR-497-3p, hsa-miR-497-5p, hsa-miR-498-5p, hsa-miR-5001-3p, hsa-miR-5001-5p, hsa-miR-5007-5p, hsa-miR-5008-5p, hsa-miR-500a-3p, hsa-miR-500a-5p, hsa-miR-500b-3p, hsa-miR-5010-3p, hsa-miR-5010-5p, hsa-miR-5011-5p, hsa-miR-503-5p, hsa-miR-504-3p,
hsa-miR-5047, hsa-miR-505-3p, hsa-miR-507, hsa-miR-508-3p, hsa-miR-508-5p, hsa-miR-5088-5p, hsa-miR-5089-5p, hsa-miR-509-3-5p, hsa-miR-509-5p, hsa-miR-510-3p, hsa-miR-511-3p, hsa-miR-512-3p, hsa-miR-513a-3p, hsa-miR-513a-5p, hsa-miR-513b-3p, hsa-miR-513c-3p, hsa-miR-515-5p, hsa-miR-518a-5p, hsa-miR-5190, hsa-miR-5193, hsa-miR-5197-3p, hsa-miR-519a-3p, hsa-miR-519b-3p, hsa-miR-519c-3p, hsa-miR-519d-3p,
hsa-miR-519d-5p, hsa-miR-519e-5p, hsa-miR-520a-3p, hsa-miR-520a-5p, hsa-miR-520b-3p, hsa-miR-520c-3p, hsa-miR-520d-3p, hsa-miR-520d-5p, hsa-miR-520e-3p, hsa-miR-520g-3p, hsa-miR-520h, hsa-miR-524-5p, hsa-miR-525-5p, hsa-miR-526b-3p, hsa-miR-527, hsa-miR-532-3p, hsa-miR-541-3p, hsa-miR-544b, hsa-miR-545-3p, hsa-miR-545-5p, hsa-miR-548a-5p, hsa-miR-548aa, hsa-miR-548ab, hsa-miR-548ac, hsa-miR-548ad-5p,
hsa-miR-548ae-3p, hsa-miR-548ae-5p, hsa-miR-548ah-3p, hsa-miR-548ah-5p, hsa-miR-548aj-3p, hsa-miR-548aj-5p, hsa-miR-548ak, hsa-miR-548am-3p, hsa-miR-548am-5p, hsa-miR-548an, hsa-miR-548ap-3p, hsa-miR-548ap-5p, hsa-miR-548aq-3p, hsa-miR-548aq-5p, hsa-miR-548ar-5p, hsa-miR-548as-3p, hsa-miR-548as-5p, hsa-miR-548at-3p, hsa-miR-548at-5p, hsa-miR-548au-3p, hsa-miR-548au-5p, hsa-miR-548av-5p, hsa-miR-548aw, hsa-miR-548ay-3p, hsa-miR-548ay-5p,
hsa-miR-548az-5p, hsa-miR-548b-5p, hsa-miR-548bb-3p, hsa-miR-548bb-5p, hsa-miR-548c-3p, hsa-miR-548c-5p, hsa-miR-548d-3p, hsa-miR-548d-5p, hsa-miR-548e-5p, hsa-miR-548f-5p, hsa-miR-548g-5p, hsa-miR-548h-3p, hsa-miR-548h-5p, hsa-miR-548i, hsa-miR-548j-3p, hsa-miR-548j-5p, hsa-miR-548k, hsa-miR-548l, hsa-miR-548m, hsa-miR-548n, hsa-miR-548o-5p, hsa-miR-548p, hsa-miR-548q, hsa-miR-548s, hsa-miR-548t-3p,
hsa-miR-548t-5p, hsa-miR-548w, hsa-miR-548x-3p, hsa-miR-548x-5p, hsa-miR-548y, hsa-miR-548z, hsa-miR-552-3p, hsa-miR-552-5p, hsa-miR-557, hsa-miR-5571-5p, hsa-miR-558, hsa-miR-5581-3p, hsa-miR-5582-5p, hsa-miR-5584-5p, hsa-miR-5588-3p, hsa-miR-5588-5p, hsa-miR-5589-5p, hsa-miR-559, hsa-miR-5590-3p, hsa-miR-561-3p, hsa-miR-562, hsa-miR-564, hsa-miR-5680, hsa-miR-5682, hsa-miR-5683,
hsa-miR-5687, hsa-miR-5688, hsa-miR-5690, hsa-miR-5691, hsa-miR-5692a, hsa-miR-5693, hsa-miR-5694, hsa-miR-5695, hsa-miR-5696, hsa-miR-5697, hsa-miR-5698, hsa-miR-5699-5p, hsa-miR-570-3p, hsa-miR-5701, hsa-miR-571, hsa-miR-574-5p, hsa-miR-575, hsa-miR-577, hsa-miR-5787, hsa-miR-579-3p, hsa-miR-582-5p, hsa-miR-583, hsa-miR-585-5p, hsa-miR-587, hsa-miR-588,
hsa-miR-589-5p, hsa-miR-592, hsa-miR-595, hsa-miR-603, hsa-miR-604, hsa-miR-605-3p, hsa-miR-6073, hsa-miR-6079, hsa-miR-608, hsa-miR-6086, hsa-miR-6089, hsa-miR-6124, hsa-miR-6127, hsa-miR-6129, hsa-miR-6130, hsa-miR-6133, hsa-miR-6134, hsa-miR-615-3p, hsa-miR-616-3p, hsa-miR-619-5p, hsa-miR-622, hsa-miR-623, hsa-miR-625-5p, hsa-miR-627-3p, hsa-miR-627-5p,
hsa-miR-628-5p, hsa-miR-629-3p, hsa-miR-633, hsa-miR-636, hsa-miR-637, hsa-miR-647, hsa-miR-648, hsa-miR-6499-3p, hsa-miR-650, hsa-miR-6500-3p, hsa-miR-6501-3p, hsa-miR-6502-3p, hsa-miR-6504-3p, hsa-miR-6506-5p, hsa-miR-6507-3p, hsa-miR-6507-5p, hsa-miR-651-3p, hsa-miR-651-5p, hsa-miR-6511a-3p, hsa-miR-6511a-5p, hsa-miR-6511b-3p, hsa-miR-6511b-5p, hsa-miR-6512-3p, hsa-miR-6513-3p, hsa-miR-6513-5p,
hsa-miR-6515-3p, hsa-miR-6516-5p, hsa-miR-652-3p, hsa-miR-653-5p, hsa-miR-654-5p, hsa-miR-655-3p, hsa-miR-655-5p, hsa-miR-656-5p, hsa-miR-658, hsa-miR-660-3p, hsa-miR-661, hsa-miR-663b, hsa-miR-664a-3p, hsa-miR-664b-3p, hsa-miR-665, hsa-miR-668-3p, hsa-miR-670-3p, hsa-miR-6715b-3p, hsa-miR-6715b-5p, hsa-miR-6716-5p, hsa-miR-6720-5p, hsa-miR-6721-5p, hsa-miR-6722-3p, hsa-miR-6722-5p, hsa-miR-6727-3p,
hsa-miR-6731-5p, hsa-miR-6733-3p, hsa-miR-6733-5p, hsa-miR-6734-3p, hsa-miR-6735-3p, hsa-miR-6736-3p, hsa-miR-6739-5p, hsa-miR-6741-3p, hsa-miR-6742-3p, hsa-miR-6743-3p, hsa-miR-6744-3p, hsa-miR-6745, hsa-miR-6746-3p, hsa-miR-6746-5p, hsa-miR-6747-3p, hsa-miR-6748-5p, hsa-miR-6749-3p, hsa-miR-6750-5p, hsa-miR-6752-3p, hsa-miR-6754-3p, hsa-miR-6755-3p, hsa-miR-6756-5p, hsa-miR-6758-5p, hsa-miR-676-5p, hsa-miR-6760-5p,
hsa-miR-6761-5p, hsa-miR-6762-3p, hsa-miR-6764-5p, hsa-miR-6765-3p, hsa-miR-6765-5p, hsa-miR-6766-3p, hsa-miR-6766-5p, hsa-miR-6768-3p, hsa-miR-6769a-5p, hsa-miR-6769b-3p, hsa-miR-6769b-5p, hsa-miR-6771-3p, hsa-miR-6771-5p, hsa-miR-6776-5p, hsa-miR-6778-3p, hsa-miR-6778-5p, hsa-miR-6779-5p, hsa-miR-6780a-3p, hsa-miR-6780a-5p, hsa-miR-6780b-3p, hsa-miR-6781-3p, hsa-miR-6781-5p, hsa-miR-6782-5p, hsa-miR-6783-3p, hsa-miR-6785-5p,
hsa-miR-6787-3p, hsa-miR-6788-3p, hsa-miR-6788-5p, hsa-miR-6790-5p, hsa-miR-6791-3p, hsa-miR-6792-3p, hsa-miR-6793-3p, hsa-miR-6794-3p, hsa-miR-6794-5p, hsa-miR-6796-3p, hsa-miR-6798-5p, hsa-miR-6799-5p, hsa-miR-6804-5p, hsa-miR-6805-3p, hsa-miR-6807-5p, hsa-miR-6808-5p, hsa-miR-6809-3p, hsa-miR-6811-5p, hsa-miR-6814-5p, hsa-miR-6815-5p, hsa-miR-6817-3p, hsa-miR-6818-3p, hsa-miR-6819-3p, hsa-miR-6820-3p, hsa-miR-6821-5p,
hsa-miR-6822-5p, hsa-miR-6825-5p, hsa-miR-6827-3p, hsa-miR-6829-3p, hsa-miR-6829-5p, hsa-miR-6831-5p, hsa-miR-6832-3p, hsa-miR-6832-5p, hsa-miR-6833-3p, hsa-miR-6833-5p, hsa-miR-6836-3p, hsa-miR-6837-3p, hsa-miR-6838-5p, hsa-miR-6840-3p, hsa-miR-6842-3p, hsa-miR-6845-3p, hsa-miR-6849-3p, hsa-miR-6849-5p, hsa-miR-6851-5p, hsa-miR-6852-5p, hsa-miR-6853-5p, hsa-miR-6854-5p, hsa-miR-6855-5p, hsa-miR-6856-3p, hsa-miR-6856-5p,
hsa-miR-6858-3p, hsa-miR-6863, hsa-miR-6864-3p, hsa-miR-6865-5p, hsa-miR-6866-3p, hsa-miR-6866-5p, hsa-miR-6867-5p, hsa-miR-6868-3p, hsa-miR-6868-5p, hsa-miR-6869-5p, hsa-miR-6870-3p, hsa-miR-6870-5p, hsa-miR-6873-3p, hsa-miR-6873-5p, hsa-miR-6877-3p, hsa-miR-6877-5p, hsa-miR-6878-3p, hsa-miR-6878-5p, hsa-miR-6879-3p, hsa-miR-6881-3p, hsa-miR-6883-5p, hsa-miR-6884-3p, hsa-miR-6884-5p, hsa-miR-6888-5p, hsa-miR-6890-3p,
hsa-miR-6890-5p, hsa-miR-6893-5p, hsa-miR-6894-5p, hsa-miR-7-1-3p, hsa-miR-7-2-3p, hsa-miR-7-5p, hsa-miR-708-5p, hsa-miR-7106-5p, hsa-miR-7107-5p, hsa-miR-7108-5p, hsa-miR-7110-3p, hsa-miR-7111-3p, hsa-miR-7111-5p, hsa-miR-7113-3p, hsa-miR-7151-3p, hsa-miR-7153-3p, hsa-miR-7155-5p, hsa-miR-7156-3p, hsa-miR-7160-5p, hsa-miR-7162-3p, hsa-miR-744-5p, hsa-miR-762, hsa-miR-766-3p, hsa-miR-769-5p, hsa-miR-7703,
hsa-miR-7705, hsa-miR-7856-5p, hsa-miR-7977, hsa-miR-8052, hsa-miR-8054, hsa-miR-8055, hsa-miR-8062, hsa-miR-8066, hsa-miR-8073, hsa-miR-8076, hsa-miR-8079, hsa-miR-8081, hsa-miR-8082, hsa-miR-8085, hsa-miR-8087, hsa-miR-8089, hsa-miR-8485, hsa-miR-873-5p, hsa-miR-874-5p, hsa-miR-877-3p, hsa-miR-885-3p, hsa-miR-885-5p, hsa-miR-887-5p, hsa-miR-888-5p, hsa-miR-889-5p,
hsa-miR-891b, hsa-miR-9-5p, hsa-miR-924, hsa-miR-92a-3p, hsa-miR-92b-3p, hsa-miR-93-5p, hsa-miR-933, hsa-miR-937-5p, hsa-miR-939-3p, hsa-miR-940, hsa-miR-941, hsa-miR-944, hsa-miR-96-3p, hsa-miR-98-5p, hsa-miR-99a-3p, hsa-miR-99b-3p

microRNA set: centriole (GO:0005814)
